Organism: Homo sapiens
Source: DSigDB
Evidence: PubChem bioassay activity

Targets (1):
- TDP1 (tyrosyl-DNA phosphodiesterase 1): Potency 0.1679 uM; Potency 0.1884 uM

Compound: ANCITABINE
